Gene list: hydrolase activity, acting on carbon-nitrogen (but not peptide) bonds, in cyclic amidines
Species: Homo sapiens
Database: Harmonizome dataset GO Molecular Function Annotations
Description: Catalysis of the hydrolysis of any non-peptide carbon-nitrogen bond in a cyclic amidine, a compound of the form R-C(=NH)-NH2. (Gene Ontology, GO_0016814)
Link: http://amigo.geneontology.org/amigo/term/GO:0016814
Set type: molecular function
Association: gene-molecular function associations from curated gene annotations
Measurement: association by literature curation

Genes (33):
- ADA (adenosine deaminase)
- ADA2 (adenosine deaminase 2)
- ADAD1 (adenosine deaminase domain containing 1)
- ADAD2 (adenosine deaminase domain containing 2)
- ADAR (adenosine deaminase RNA specific)
- ADARB1 (adenosine deaminase RNA specific B1)
- ADARB2 (adenosine deaminase RNA specific B2 (inactive))
- ADAT1 (adenosine deaminase tRNA specific 1)
- ADAT2 (adenosine deaminase tRNA specific 2)
- AICDA (activation induced cytidine deaminase)
- AMPD1 (adenosine monophosphate deaminase 1)
- AMPD2 (adenosine monophosphate deaminase 2)
- AMPD3 (adenosine monophosphate deaminase 3)
- APOBEC1 (apolipoprotein B mRNA editing enzyme catalytic subunit 1)
- APOBEC2 (apolipoprotein B mRNA editing enzyme catalytic subunit 2)
- APOBEC3B (apolipoprotein B mRNA editing enzyme catalytic subunit 3B)
- APOBEC3C (apolipoprotein B mRNA editing enzyme catalytic subunit 3C)
- APOBEC3F (apolipoprotein B mRNA editing enzyme catalytic subunit 3F)
- APOBEC3G (apolipoprotein B mRNA editing enzyme catalytic subunit 3G)
- APOBEC3H (apolipoprotein B mRNA editing enzyme catalytic subunit 3H)
- APOBEC4 (apolipoprotein B mRNA editing enzyme catalytic polypeptide like 4)
- ATIC (5-aminoimidazole-4-carboxamide ribonucleotide formyltransferase/IMP cyclohydrolase)
- CDA (cytidine deaminase)
- DCTD (dCMP deaminase)
- GCH1 (GTP cyclohydrolase 1)
- GDA (guanine deaminase)
- MAPDA (N6-Methyl-AMP deaminase)
- MTHFD1 (methylenetetrahydrofolate dehydrogenase, cyclohydrolase and formyltetrahydrofolate synthetase 1)
- MTHFD1L (methylenetetrahydrofolate dehydrogenase (NADP+ dependent) 1 like)
- MTHFD2 (methylenetetrahydrofolate dehydrogenase (NADP+ dependent) 2, methenyltetrahydrofolate cyclohydrolase)
- MTHFD2L (methylenetetrahydrofolate dehydrogenase (NADP+ dependent) 2 like)
- NIF3L1 (NGG1 interacting factor 3 like 1)
- ZBP1 (Z-DNA binding protein 1)
